# HTH-01-015

Organism: Homo sapiens
Source: Probes & Drugs

Targets (11):
- NUAK1 (NUAK family kinase 1): inhibitor; biochemical pActivity 7.0; cellular pActivity 7.0
- AKT1 (AKT serine/threonine kinase 1): inhibitor; biochemical pActivity 5.88
- PIK3C3 (phosphatidylinositol 3-kinase catalytic subunit type 3): inhibitor; biochemical pActivity 5.83
- TAOK3 (TAO kinase 3): inhibitor; biochemical pActivity 5.76
- MAP2K1 (mitogen-activated protein kinase kinase 1): inhibitor; biochemical pActivity 5.69
- NUCLEOLIN (nucleolin multifunctional protein): inhibitor; biochemical pActivity 5.83
- AKT2 (AKT serine/threonine kinase 2): inhibitor; biochemical pActivity 5.73
- PIK3CB (phosphatidylinositol-4,5-bisphosphate 3-kinase catalytic subunit beta): inhibitor; biochemical pActivity 5.97
- PYGL (glycogen phosphorylase L): inhibitor; biochemical pActivity 5.67
- NUAK2 (NUAK family kinase 2): cellular pActivity 4.94
- MAP2K2 (mitogen-activated protein kinase kinase 2): inhibitor; biochemical pActivity 5.8
